Organism: Homo sapiens
Source: Harmonizome dataset DISEASES Text-mining Gene-Disease Association Evidence Scores
Set type: disease
Association: gene-disease associations from automated text-mining of biomedical literature
Measurement: association by text-mining

Genes (85):
PRL, TRH, GNRH1, PRLR, POMC, CNTN5, DRD2, IGF1, GHRH, SHBG, VIP, TH, INS, SST, DDC, MEN1, SULT2A1, HSD3B1, CLEC17A, SEM1, PTH, CRH, CSH1, CSH2, STAT5B,
SMR3A, UFC1, LEP, OXT, SERPINA6, GNRHR, AVP, MCEE, GAL, GH1, HTR1A, BGLAP, ANKRD54, GAST, TRPC6, DACT2, MEA1, HSD17B6, TSHB, PRLH, MGP, RAB3D, AR, ABAT, CYP2D7,
LALBA, CYP2D6, SELENOH, GCG, MUL1, SOCS3, NPY, TAC1, JAK2, TNP2, DRD3, HRH2, ITGA2, IRF1, ESR1, NPEPPS, GRHL1, FOSL2, TNP1, FSHR, NPS, CROCC, SLC18A2, PTHLH, TGOLN2,
PROP1, CALCA, TXNL4B, CNOT1, IGFBP3, CNOT2, PRKAR1A, DBT, GRM2, WDHD1

Gene set: hyperprolactinemia
An acquired metabolic disease that has_material_basis_in the presence of abnormally-high levels of prolactin in the blood. (Human Disease Ontology, DOID_12700)
